# positive regulation of mismatch repair (GO:0032425)

Organism: Homo sapiens
Source: miEAA, GO Annotations indirect mature

microRNAs (170):
hsa-let-7a-2-3p hsa-let-7b-5p hsa-let-7e-5p hsa-let-7g-3p hsa-let-7g-5p hsa-miR-100-5p hsa-miR-106a-3p hsa-miR-106a-5p hsa-miR-106b-5p hsa-miR-1179 hsa-miR-1183 hsa-miR-1200 hsa-miR-122-3p hsa-miR-1236-3p hsa-miR-1237-3p hsa-miR-1247-3p hsa-miR-1248 hsa-miR-1281 hsa-miR-129-5p hsa-miR-1304-3p hsa-miR-1307-3p hsa-miR-141-5p hsa-miR-142-3p hsa-miR-148a-3p hsa-miR-148b-3p
hsa-miR-150-5p hsa-miR-153-3p hsa-miR-17-5p hsa-miR-181b-5p hsa-miR-181d-5p hsa-miR-186-3p hsa-miR-18a-3p hsa-miR-191-3p hsa-miR-1911-3p hsa-miR-1913 hsa-miR-193a-3p hsa-miR-193b-3p hsa-miR-1976 hsa-miR-200a-3p hsa-miR-205-5p hsa-miR-20a-5p hsa-miR-20b-5p hsa-miR-21-5p hsa-miR-212-5p hsa-miR-218-5p hsa-miR-219a-1-3p hsa-miR-22-3p hsa-miR-26b-5p hsa-miR-302a-3p hsa-miR-302b-3p
hsa-miR-302b-5p hsa-miR-302c-3p hsa-miR-302d-3p hsa-miR-302d-5p hsa-miR-302e hsa-miR-3152-3p hsa-miR-3174 hsa-miR-3177-5p hsa-miR-320a-3p hsa-miR-324-3p hsa-miR-328-3p hsa-miR-335-5p hsa-miR-34a-5p hsa-miR-3677-5p hsa-miR-3680-3p hsa-miR-372-3p hsa-miR-373-3p hsa-miR-374c-3p hsa-miR-4252 hsa-miR-4275 hsa-miR-4284 hsa-miR-4324 hsa-miR-4424 hsa-miR-4433b-3p hsa-miR-4436a
hsa-miR-4460 hsa-miR-4485-5p hsa-miR-4509 hsa-miR-450b-5p hsa-miR-452-3p hsa-miR-4638-5p hsa-miR-4645-5p hsa-miR-4668-5p hsa-miR-4673 hsa-miR-4682 hsa-miR-4691-5p hsa-miR-4699-3p hsa-miR-4707-3p hsa-miR-4722-3p hsa-miR-4727-3p hsa-miR-4731-5p hsa-miR-4733-3p hsa-miR-4742-5p hsa-miR-4744 hsa-miR-4757-5p hsa-miR-4772-3p hsa-miR-4778-3p hsa-miR-4793-5p hsa-miR-4798-5p hsa-miR-5000-3p
hsa-miR-507 hsa-miR-5089-5p hsa-miR-512-3p hsa-miR-5193 hsa-miR-5196-3p hsa-miR-519d-3p hsa-miR-520a-3p hsa-miR-520b-3p hsa-miR-520c-3p hsa-miR-520d-3p hsa-miR-520e-3p hsa-miR-520g-3p hsa-miR-520h hsa-miR-526b-3p hsa-miR-544b hsa-miR-548a-3p hsa-miR-548ae-3p hsa-miR-548ah-3p hsa-miR-548aj-3p hsa-miR-548am-3p hsa-miR-548aq-3p hsa-miR-548ar-3p hsa-miR-548av-3p hsa-miR-548az-3p hsa-miR-548e-3p
hsa-miR-548f-3p hsa-miR-548j-3p hsa-miR-548u hsa-miR-548x-3p hsa-miR-557 hsa-miR-5589-5p hsa-miR-571 hsa-miR-595 hsa-miR-6072 hsa-miR-619-5p hsa-miR-642a-3p hsa-miR-642b-3p hsa-miR-648 hsa-miR-6506-5p hsa-miR-6515-3p hsa-miR-652-3p hsa-miR-660-3p hsa-miR-670-3p hsa-miR-6727-3p hsa-miR-6741-3p hsa-miR-6744-3p hsa-miR-6747-3p hsa-miR-6749-3p hsa-miR-6753-5p hsa-miR-6778-3p
hsa-miR-6790-3p hsa-miR-6791-3p hsa-miR-6792-3p hsa-miR-6798-5p hsa-miR-6807-5p hsa-miR-6809-5p hsa-miR-6821-3p hsa-miR-6829-3p hsa-miR-6868-3p hsa-miR-6870-3p hsa-miR-6878-3p hsa-miR-6881-3p hsa-miR-6890-3p hsa-miR-6891-3p hsa-miR-7161-5p hsa-miR-8084 hsa-miR-877-3p hsa-miR-891b hsa-miR-92a-3p hsa-miR-93-5p
